GO term: positive regulation of metanephric glomerulus development
Species: Sus scrofa
Database: Gene Ontology annotations
Description: Any process that increases the rate, frequency or extent of metanephric glomerulus development, the progression of the metanephric glomerulus over time from its initial formation until its mature state. The metanephric glomerulus is a capillary tuft surrounded by Bowman's capsule in nephrons of the vertebrate kidney, or metanephros.
Identifier: GO:0072300
Parent terms: is a positive regulation of metanephros development; is a regulation of metanephric glomerulus development; is a positive regulation of glomerulus development
Regulates: positively regulates metanephric glomerulus development
Aspect: biological process
Evidence codes: IEA electronic annotation

Genes annotated directly (1):
- RET (ret proto-oncogene): involved in, IEA
